# PMC2263127-pone.0001816.s001.xls-MEK Down Creighton-Symbol MAP2K7

Organism: Homo sapiens
Source: Enrichr library Rummagene kinases
Set type: gene sets mined from supplementary tables of open-access papers
Resource: https://rummagene.com/

Genes (1097):
IFT74, SLC24A1, RABGGTB, EPCAM, MED12, XPC, ASNSD1, SESN1, RIOX2, AAR2, NOP10, CPOX, MAN1A2, NAE1, NDUFA8, METTL3, THOC5, ATP5ME, TPD52L1, NEK3, H3-3A, HAX1, RPS17, TJP3, TGFB1,
CENPF, PSME2, MTMR1, BBS7, RFX5, EIF1AY, ABLIM1, OAZ2, TWSG1, POP5, DCAF6, OSGIN2, RPL14, LAMTOR5, RPL10A, UFC1, BCL2L13, WWTR1, SEC13, RUVBL2, CISH, P2RX4, GCFC2, ANXA7, PRPS2,
COX6C, TMED5, ABCB7, POLG2, EHF, RRAD, CKS1B, RFC1, DTNB, CD44, FBL, AKAP12, SNAP25, PCK2, PLGRKT, KAT8, SFXN1, TEX10, GBA1, F12, CLCC1, RPL18A, FASTKD4, ELOC, MTMR11,
SSB, C2CD5, HBA1, IVD, AP3S2, FLNB, SLC26A2, MALT1, SLC27A3, PHGDH, TFF1, HIGD2B, TADA3, CYLD, UTP25, NOL8, EDEM2, MRPL3, PLP2, EIF3G, COQ3, HNRNPA2B1, RHOB, RPL23A, NDUFA6,
ADSL, MRPL13, EPM2AIP1, AZI2, MFSD1, ITPRID2, GEMIN6, MYO1B, RPS13, RPL29, PDHX, CFLAR, ABCA5, TRIM52, DVL2, HSPB1, DYNLRB1, PABPC4, MTCP1, PRAF2, LANCL1, RAE1, BAMBI, DYNLT3, GSTM3,
RFXANK, NSD1, OGDHL, EEF1B2, GTF2H2, DNAJC6, PIAS2, KIFBP, MTUS1, TECR, KATNA1, HNRNPDL, RIDA, SUOX, JPT2, ARL4A, PRCP, NAP1L1, TARS2, SCAF11, ZSCAN5B, ECH1, CA11, RUFY1, CCNL1,
NCKAP1, TPM1, WDR12, SCAMP3, PPIA, NASP, DHX15, SERPINA1, RALGAPB, SLC33A1, SARAF, RPL13A, HILPDA, IPO4, SLC25A23, LMO2, MME, NVL, TFAP2C, CALML5, FOXN3, FASTKD2, ITGAE, FMO1, CYP2J2,
GNAI3, MACF1, ZNF22, NGLY1, CAPRIN2, BEX3, RNF41, EIF3E, PDGFC, PROS1, CEP43, ERLIN1, CETN3, LDOC1, UGP2, PDCL3, MYT1, FASTK, ATP8B1, ACTR5, SF3B5, ARL15, PFDN4, TNFRSF11B, POGZ,
TGIF2, UBE2L6, RHOBTB3, PARP2, UQCR11, PI4KB, SUSD4, PSMB7, ELAC2, CXCL12, CNOT1, CELSR2, GALT, BLVRA, NGDN, HSD17B14, RPS15A, TUFM, CEMIP2, CAPZA1, BUB1B, SRSF10, GTF2H2C, BMERB1, YWHAE,
ZBTB1, EMC2, SLC35E3, ATP13A1, NAPG, THG1L, ANKRD13A, TANK, DNAJC15, LIMK2, NR5A2, DCAF11, PPA1, GPD1L, HSPE1, ARFGEF1, FERMT1, AVL9, GRN, AOX1, ATG5, HECA, THNSL1, PBX1, PSTPIP2,
GLMN, LIPT1, STARD13, TUBA1A, FBXO41, POLI, PGAM1, INTS8, GDAP1, LAMTOR2, POLR2K, SIAH1, MGAT4A, TAF2, COPB2, DEGS1, PCM1, TOP2B, DCLRE1B, RHOC, SNX24, TST, WDR3, ZNF280D, CRBN,
TMF1, TRPS1, PRUNE1, BTD, MTIF2, MTRF1, GNG12, ARMCX3, TXNL4A, USO1, CIAPIN1, PIK3R4, NOP16, RAPGEFL1, CHERP, NOL11, WASF1, WASHC3, RPS19, CAPN7, NBR1, PARP6, RLN1, CHTOP, CAT,
CCNC, FAM217B, PCMT1, EIF1B, ATF4, VPS4B, USP18, SMPDL3B, KLF8, ORC4, SH3BP5, ENSA, BTN2A1, SETMAR, PDCD6IP, NREP, GNG13, DLC1, AHCYL1, CSNK2A3, AIMP2, NR4A2, DDX56, DUSP11, PPP2R3A,
TSNAX, LEFTY2, RASGRP1, AUH, EHBP1, MRPS33, UBAP2L, NRAS, ZFAND5, SEMA3B, COMMD8, CNOT6, WDR13, ACAA2, EPRS1, MRPS35, EIF3D, PCP4, XRCC6, BCL11B, GPN1, LRIG1, SLC37A4, OXA1L, ZMAT5,
NDUFB8, IFT122, FECH, ZZZ3, NOP56, TATDN2, DNAJC13, EIF3L, SRSF11, B2M, LY96, KRT13, COX5B, GSS, TYW2, ESR1, PFKM, PIGP, FAF2, PRPF38B, MET, MGP, SMARCA2, RBBP6, BTN2A3P,
SCNM1, S100A8, ACKR3, MATCAP2, NT5E, TMEM183A, DHX32, GPBP1L1, S100PBP, GOLGA4, ELAPOR1, MEST, CALCOCO2, WASHC2A, TUBB6, C1D, CRYZ, RPLP0, SOCS2, MREG, ATAD2, SDC2, ARHGEF9, U2SURP, TPT1,
PISD, BBX, NUP43, PHF20, COASY, BCKDHA, ELP5, TRIM45, PPIG, VAPA, PRDX3, FBXO28, UBP1, MCM2, SGCG, MBD5, SHROOM2, WDR73, ARL1, ZHX3, SMARCAL1, CTBP1, PDHB, TFG, SERPINA3,
CLCN7, LPCAT4, H3-5, MBNL1, ZNF146, ENPP4, ARHGAP29, CEP170, TOP2A, ACACB, CMTM6, NOLC1, CCT2, ALDOC, RSL1D1, ZBTB11, UNC13B, ABITRAM, NDUFA7, PRLR, RPL3, FABP5P3, ANGEL1, ARL8B, NDUFA9,
PTRH2, WDR7, RPS24, EMC9, DSG2, NUP37, MBD3, EIF2S2, PGM1, COMMD4, GCC2, P2RY6, TACC1, CYP26B1, HYPK, SSBP1, SORD, PDCD2, HEATR1, PJA1, ATP5F1EP2, RPL4, PKIG, NME1, SCN1A,
REL, CLPX, FAN1, SF3B1, SOD2, EIF2B4, OAZ1, MKRN1, ATRAID, UBE2L5, SNX10, TTI2, PGS1, GSTO1, EXTL2, HLTF, STC2, MTDH, HSD17B10, HEXA, NIT1, MBIP, UTP6, STAP2, UBB,
ENTPD1, CSE1L, TIMM44, SF3B3, DSE, ELP4, NOTCH2, STX8, ENTREP3, FTL, NDUFB2, NPM1, CNDP2, CUL1, POLR2B, NIT2, LRRC40, CSTF1, PDGFRL, SNRPE, RACK1, SMARCE1, BBS4, TMEM14A, ATXN7,
ZSCAN5DP, APAF1, TFDP2, DBT, USP41P, MSTO1, AHCY, WASHC2C, RALGAPA1, SMAD7, TBCD, PDCD4, APOE, HAUS2, ASS1, ZDHHC17, TAF9, GLA, CHM, RPS4X, MMP9, KBTBD4, RPL36A, CDC16, STAT6,
RPS5, TBC1D5, CDC42EP2, STAT1, EIF1AX, EIF4B, ADAR, DDX27, FAS, CTBS, KCNK1, NIPSNAP2, PSMG1, PEX11A, C8orf44-SGK3, PPP3CB, EPS15, ZNF32, PRMT2, RTCB, G6PC3, ERCC1, PTPN6, ULK2, IDH2,
STN1, SIPA1L1, SLC71A2, TASOR2, RAB13, NUDT18, TBC1D19, PHB2, GTF2E1, RPL19, PBXIP1, MECOM, UST, GAS2L1, MRPL9, SS18, ZNF287, SLC39A6, ZNF239, CHST5, RAD51C, BAG2, RPS20, SEC22B, BLNK,
ATPAF2, EFHD1, P4HTM, FPGT, REPIN1, ELOVL5, TM6SF1, INTS7, DDAH1, MPC2, TRIM33, LONP1, KCTD3, LANCL2, SRSF6, H2AZ2, PPP3CC, PON2, RPL5, PKNOX1, TTC39A, GMPR2, BHLHE40, CCT6A, BNIP3L,
SUMO2, RALBP1, NFIB, RPL15, TSG101, GTF2F2, PMVK, ANK3, SMPDL3A, IDH1, NCK1, AURKA, FTO, SUCLG2, ARHGAP11A, LSM3, GMPPA, DERL2, IRF4, TOP1, FAM216A, COX5A, ZMYM1, TNNT1, EEF1D,
AKR1A1, TOMM20, NSA2, CD320, RPL31, ADORA1, RPL28, MAP3K8, RPL18, ATP5PB, RAP1A, ZNF142, RLN2, EFNA4, TMPO, ST8SIA3, CD24, H2BC5, HSPA14, RET, PEX12, TAB2, ITCH, QTMAN, CCT3,
SYF2, CHST6, PSMD4, GLB1, CALHM2, ITPK1, BNIP3, MGST3, PSMB4, ALAD, FAM8A1, HEMK1, WDR43, UXT, REEP1, AR, SLC38A2, KLHL24, ADCK2, BCL2, SRGAP2, CAPZA2, USP13, RABGAP1L, RWDD2A,
PLCH1, CES2, CTPS2, S100A13, MSRB2, RPL24, MRM3, PDS5A, DLG5, HCFC1R1, MBD2, MRPS6, HMGN3, OSTF1, DIAPH2, EIF3M, XPO7, TPT1P8, ENPP2, CDC40, RSU1, STUB1, LONP2, MAP3K4, HEBP1,
NOP53, GPATCH1, NPY1R, MRPL24, MRPS27, MNT, BATF, ARL6IP5, INSIG2, BDH1, MPHOSPH10, PRICKLE4, GTF2H1, SRP14, EIF3H, SND1, R3HDM1, SELENOP, VPS45, IFT52, KRT24, ABHD10, PNRC2, APOA1, UBL3,
ITGB3BP, SDHA, NUDT2, RMND1, DCTPP1, IER3, CDK5, ID2, ENY2, IARS2, ISCA1, MTX1, ZNF354A, PRDX6, GALC, STX16, MAST3, SUMO1, FBXW4, LTA4H, CLK3, ATP9A, VPS28, IMP4, DENR,
BCS1L, PSME1, IFT57, NACA, OSGEPL1, TASOR, CCDC25, CCT8, RSAD1, DENND2D, PPP1CC, PEX3, SHLD2, GART, SMC5, VTCN1, CSTF3, RPS16, KIF5C, PDZK1P1, BARD1, RPUSD2, ARID5B, NUCB2, CD59,
ARHGAP8, CDC42EP4, GGCT, CRTAP, RECQL, VPS41, RPS27, MLLT11, ST7, NUBPL, CSRP1, UIMC1, GNPDA1, DZIP3, CITED2, TM4SF1, ATP5F1C, HSPB8, ZFP64, DDX1, GLT8D1, RPLP0P6, PMF1-BGLAP, NR3C1, ADH5,
SLC15A2, NET1, BLMH, ANAPC5, FAM53C, CHST12, RAB27A, BCAS2, NBN, SLC35A3, RPL7, AP2B1, SHQ1, MYLK, SLC25A12, COA3, ELOVL6, GALK2, BBS9, AKTIP, LSM7, TCF3, BTN2A2, RSBN1, NDUFS2,
RPSA2, ZNF880, FAH, ANP32E, AGL, ENPEP, AUTS2, RNPEP, IMPDH2, AMZ2, RAD50, PHF21A, DMXL2, ADIPOR2, PIK3C3, DOCK1, TBC1D31, MCTP1, ATP5F1E, PEX7, ZSCAN5A, PCCB, PBK, TMEM183BP, MRPS7,
NDUFB11, MRPL48, TRIM24, CCDC28A, XBP1, DPH5, RPS27A, RPS15, GNAS, ADGRG1, SDR39U1, SLC25A24, PMF1, SMC4, NPTN, ATP6V0E1, SLC35A2, NDUFAF1, TMSB10, PTGER3, ID3, DNPEP, FGFR4, MKRN4P, RPL36AL,
PPOX, EFNA1, HIRIP3, RAB5A, FABP5, AMPD2, PRKAR1A, ITSN2, UBE2L3, TTF2, TARBP1, SEPHS2, RPL9, ZSCAN5C, RUVBL1, DYNC2LI1, NHP2, DCPH1, BDKRB2, NDUFV2, UQCC1, NAA11, TENT5C, ADO, GATD3,
INTS3, PRDM4, PHF10, P3H4, TRIM23, EDEM1, TMEM43, ISOC1, TUBB, WASHC4, IGSF3, RTF2, IARS1, ECI2, RPRD1A, UBA3, RNF43, ANAPC1, ATF1, PGAM4, DUSP14, PGR, CAMLG, SPAST, CEBPZ,
UNG, FOXJ3, WNK1, SNAPC5, CCNB2, ANXA9, PRMT5, PARVB, EIF1, RPL17, SUMO3, DDX23, DHX40, BIRC5, TRMO, DSN1, ATP5IF1, CSDE1, MPST, RPS7, CSNK2A1, POLD2, IQCB1, SLC16A6, WDR48,
BRCC3, EGR3, TWNK, HBA2, KLHL23, PAGR1, CEPT1, DAP3, PLEKHF2, CDV3, FLAD1, PMS1, NHERF1, NUAK2, QPRT, RNF187, ACTR1B, UBE2E1, ERCC5, ACP1, RPL36, SIAH2, RPSA, APEX1, SGK3,
PNPO, CDC73, GPN3, MYB, DNAJB12, RAF1, CSTA, ABCC5, GTF3A, TOMM70, ALDH9A1, RAB29, GADD45B, CAMKK2, NUDT6, METTL5, PLAGL1, NCAM2, HBP1, FAM234B, ARMCX6, TTC1, AQR, LCMT1, VPS26C,
PDZK1, MOCOS, ITPR1, TCP1, MRPS22, KLHL5, PDCD11, EXOSC5, PDE4DIP, C1QBP, ATP5F1A, HIGD2A, NARS1, INTS12, JTB, SNX2, MOCS2, NIF3L1, MLH1, PLCG1, SPATA7, MORF4L1, ARMCX1, ZEB1, SON,
FRAT1, MRPL40, ATP6V1A, AOPEP, GNPAT, VGLL4, PDZRN3, RPS12, GTF2H2C_2, LIN37, TOX4, SLC35A5, KCNK5, RPL23, MZF1, DSPP, PPIE, HSPD1, UQCRB, ZHX2, PRKRA, ATP5MC1, UBA52, SH3GLB1, PDHA1,
MED16, PSMA5, FXN, TRAF3IP2, ELF1, DNMT3B, TGFBR2, FAM149B1, ISCU, HDGFL3, TAF1B, SPAG5, NPRL2, UBE3B, BFSP1, TRAK2, SUPT7L, MSMB, MINPP1, CCDC170, TPGS2, EMG1

Study: PMC2263127
